# Carnosinuria, Carnosinemia

Organism: Homo sapiens
Source: SMPDB, Enrichment Map gene sets

Genes (9):
DPYS, UPB1, ALDH2, ABAT, DPYD, GAD1, AOC3, CNDP1, ALDH6A1

Identifier: SMP0000493
